Transcription factor: NfI (Nuclear factor I)
Species: Drosophila melanogaster
Database: TFLink, small- and large-scale evidence

Targets (43):
- gw (gawky)
- RpL24 (Ribosomal protein L24)
- CG18428 (uncharacterized protein)
- MEP-1 (MEP-1)
- CG17778 (uncharacterized protein)
- CG13390 (uncharacterized protein)
- ttv (tout-velu)
- CG42245-RA
- CG18428-RA
- Son (Son RNA binding protein)
- CaMKI (Calcium/calmodulin-dependent protein kinase I)
- RpL4 (Ribosomal protein L4)
- Shc (SHC-adaptor protein)
- RluA-1 (RluA pseudouridine synthase 1)
- TTLL5 (Tubulin tyrosine ligase-like 5)
- Alg3 (ALG3, alpha-1,3- mannosyltransferase)
- BCAS2 (BCAS2)
- Ciao1 (Ciao1)
- HPS1 (Hermansky-Pudlak Syndrome 1)
- MESR4-RB
- Kap-alpha3 (karyopherin alpha3)
- CG13390-RA
- eIF4EHP (eukaryotic translation initiation factor 4E homologous protein)
- SAK (Sak kinase)
- PlexA (Plexin A)
- CG8079 (uncharacterized protein)
- mRpL41 (mitochondrial ribosomal protein L41)
- Fur1 (Furin 1)
- RpS3A (Ribosomal protein S3A)
- CG9399 (uncharacterized protein)
- l(2)not2
- RpL18A (Ribosomal protein L18A)
- CG10057
- CG17294 (uncharacterized protein)
- Cdk12 (Cyclin-dependent kinase 12)
- PlexB (Plexin B)
- Vps33B (Vacuolar protein sorting 33B)
- vig2 (vig2)
- Asator (asator)
- Sesn (Sestrin)
- CG11844-RB
- plexA-RB
- MESR4 (Misexpression suppressor of ras 4)
